GO term: dolichyl-phosphate-mannose-protein mannosyltransferase activity
Species: Caenorhabditis elegans
Database: Gene Ontology annotations
Description: Catalysis of the reaction: dolichyl phosphate D-mannose + protein = dolichyl phosphate + O-D-mannosylprotein.
Identifier: GO:0004169
Synonyms: dolichyl-phosphate-mannose-protein O-mannosyltransferase activity; protein O-mannosyltransferase activity
Parent terms: is a mannosyltransferase activity; is a catalytic activity, acting on a protein
Aspect: molecular function
Evidence codes: IEA electronic annotation; ISS sequence or structural similarity

Genes annotated directly (2):
- F32D1.3 (TPR_REGION domain-containing protein;dolichyl-phosphate-mannose--protein mannosyltransferase): enables, IEA
- F38B6.6 (Protein O-mannosyl-transferase F38B6.6): enables, IEA; ISS
